engulfment failure by killer cell
Caenorhabditis elegans, WormBase phenotype annotations

Removal of cell corpses through a dedicated engulfment pathway is defective.

Identifier: WBPhenotype:0000243
Parent terms: is a engulfment variant
Child terms with annotated genes: corpse engulfment initiation variant (1)

Genes whose perturbation gives this phenotype (25):
- apb-1 (AP complex subunit beta): (RNAi) WBPaper00042428
- atg-3 (Ubiquitin-like-conjugating enzyme ATG3): (allele) WBPaper00044390
- cdl-1 (Histone RNA hairpin-binding protein): (allele) WBPaper00005085
- ced-1 (Cell death abnormality protein 1): (allele) WBPaper00031805; (RNAi) WBPaper00036059; (RNAi) WBPaper00054484
- ced-10 (Ras-related protein ced-10): (allele) WBPaper00031805; (allele) WBPaper00050421; (allele) WB:WBVar00249632; 1 more
- ced-12 (Cell death abnormality protein 12): (allele) WBPaper00031805
- ced-2 (Cell death abnormality protein 2;SH3 domain-containing protein): (allele) WBPaper00031805; (allele) WBPaper00050421; (RNAi) WBPaper00054484
- ced-5 (Dedicator of cytokinesis protein 1): (allele) WBPaper00050421
- ced-6 (Cell death protein 6): (allele) WBPaper00031805; (allele) WBPaper00044390
- ced-7 (ABC transporter ced-7;ABC transporter domain-containing protein): (allele) WBPaper00031805; (allele) WBPaper00050421
- ced-8 (Cell death abnormality protein 8): (allele) WB:WBVar00090286
- chc-1 (putative clathrin heavy chain 1): (RNAi) WBPaper00042428; (RNAi) WBPaper00043929
- cup-5 (Polycystin cation channel PKD1/PKD2 domain-containing protein): (allele) WBPaper00005190
- epg-6 (Ectopic P granules protein 6): (allele) WBPaper00044390
- epn-1 (ENTH domain-containing protein): (RNAi) WBPaper00043929
- ina-1 (Integrin alpha ina-1): (RNAi) WBPaper00041117; (RNAi) WBPaper00036041
- lgg-1 (Protein lgg-1): (allele) WBPaper00044390
- nrf-5 (Nose resistant to fluoxetine protein 5): (allele) WBPaper00041220
- pat-2 (Integrin alpha pat-2): (RNAi) WBPaper00041117
- pat-3 (Integrin beta pat-3): (RNAi) WBPaper00041117
- piki-1 (Phosphatidylinositol 3-kinase piki-1): (allele) WBPaper00044390
- rab-5 (small monomeric GTPase): (RNAi) WBPaper00054484
- snx-6 (PX domain-containing protein;Sorting nexin/Vps5-like C-terminal domain-containing protein): (RNAi) WBPaper00054484
- tat-1 (Phospholipid-transporting ATPase tat-1): (RNAi) WBPaper00030738
- vps-34 (Phosphatidylinositol 3-kinase catalytic subunit type 3): (allele) WBPaper00054484; (RNAi) WBPaper00040691
